# nervous system morphology variant

Organism: Caenorhabditis elegans
Source: WormBase phenotype annotations
Further genes annotated only to more specific terms: 596

Animals exhibit variations in the structure or organization of any component that is part of the complement of organ tissues that serve to detect, relay and coordinate information about an animal's internal and external environments and to initiate and integrate its effector responses and activities, compared to that in control animals.

Genes whose perturbation gives this phenotype (15):
- unc-59 (Septin): (allele) WB:WBVar00143070
- unc-25 (Glutamate decarboxylase;Glutamate decarboxylase 1): (allele) WB:WBVar00143000
- pry-1 (Axin-like protein pry-1): (allele) WB:WBVar00089203
- jph-1 (Junctophilin-1): (RNAi) WBPaper00067251
- ser-7 (G-protein coupled receptors family 1 profile domain-containing protein): (allele) WBPaper00036766
- daf-6 (SSD domain-containing protein): (allele) WB:WBVar00143954
- unc-104 (Kinesin-like protein unc-104): (allele) WB:WBVar00143874
- rib-1 (Exostosin-1 homolog): (allele) WBPaper00029050
- unc-41 (Putative stoned B-like protein): (allele) WB:WBVar00143075
- vab-3 (Paired box protein 6 homolog): (allele) WB:WBVar00143369
- mau-2 (Maternal uncoordinated protein 2): (allele) WB:WBVar00241227
- unc-27 (Troponin I 2): (allele) WB:WBVar00142999
- unc-13 (Phorbol ester/diacylglycerol-binding protein unc-13;Protein kinase C): (allele) WB:WBVar00142935; (allele) WB:WBVar00143104; (allele) WB:WBVar00143107; 3 more
- unc-98 (Zinc finger protein unc-98): (allele) WB:WBVar00248848
- daf-10 (Intraflagellar transport protein 122 homolog): (allele) WB:WBVar00143964

Identifier: WBPhenotype:0000604
Parent terms: is a organ system morphology variant
Child terms with annotated genes: sensillum morphology variant (240); synapse morphology variant (75); neuron morphology variant (381); accessory cell morphology variant (6); neuron positioning variant (16); neuron number variant (11); male nervous system morphology variant (109); synapse density variant (30)
